Organism: Mus musculus (genes given as human orthologs)
Source: Harmonizome dataset Allen Brain Atlas Adult Mouse Brain Tissue Gene Expression Profiles
Set type: tissue
Association: gene-tissue associations by differential expression of gene across tissues
Measurement: gene expression by in situ hybridization

High expression (1274):
ARL14EP, ZFYVE27, RAB5C, DHRS3, UNC13A, DTWD1, LARS1, CAB39, RAD51, RPF2, MYRIP, BLNK, KATNAL1, UTS2R, COMMD4, CD300LD, RTL1, SLC35D4, ZCCHC3, EMP2, EFNB1, SUGCT, WDR12, USP10, SLC4A11,
ITPA, APLP2, VGLL4, PPIC, PDCD4, DNAJC8, FYRD1, TIMM44, CNBD2, JMJD4, MAGI2, HERC3, TRMT61A, TNNT3, METTL23, ADGRG2, CIBAR1, SORL1, RBM15B, ARK2C, UTP25, TRAK2, ASPSCR1, PEX11G, CCHCR1,
SLC25A46, LRWD1, EED, FOXN2, BCAS2, NQO1, CFAP36, GSC2, SACK1G, FBXO22, BSND, TM4SF5, JSRP1, UNC50, ZFAND4, EIF3C, BAZ2A, CUBN, KCNB1, CEACAM19, AMMECR1L, WDR26, PAF1, G2E3, ARID4A,
CATSPERZ, METTL3, PLA2G4E, AGMAT, LTB, HOXA3, SNF8, MRPL48, TENT2, MPRIP, SSNA1, RNF145, SLC39A1, BNIP5, BRWD3, EXTL1, EXT2, LRRC4C, HECW2, BMP1, PEBP1, PUDP, YWHAH, MEDAG, LACTB,
PAK1, SYNPO2L, ZNF830, SLITRK1, RNF146, GRIA3, KNSTRN, RAB6A, HMGCL, CLINT1, GABRA1, SMARCC2, STARD3, RASSF3, GPR158, ZC3H18, LRRC41, UBE2G1, ARFIP2, RNF214, TAS2R41, VPS26C, STARD8, DNAJC21, TMEM14A,
BAG4, RHOBTB2, NCDN, ARL5C, KLHDC1, TIPE2, MSH4, SNX13, YKT6, FANCG, HOXB3, SOAT2, CTU1, DUSP18, EFHD2, RAB1A, CHMP7, CAMSAP2, BLTP3B, PPM1K, ADAP1, UVRAG, HSPA2, AMD1, HPGDS,
NFATC4, MRPL40, TLNRD1, WDR33, EPOP, SRPK2, TTLL1, FKBP15, KIAA0319, PIP4K2C, CFAP276, RELCH, SELENOK, CLEC4F, HS6ST3, DRC4, PPP1R3C, STRAP, TRIM44, HOXB2, GCA, MYO9A, RBM34, ZNF239, DOLPP1,
VIRMA, RNMT, CHRND, XRCC4, GADD45A, GTF2H4, CCNT1, GGT6, RARS2, CRPPA, KLK5, OAF, ORC6, SUSD3, ZBTB45, DDRGK1, TMEM42, PPP1R21, SLC25A23, COMMD10, RAB5IF, PPP1R37, CDK11A, IFRD1, MYO18A,
HAO2, DBR1, ZNF280B, DPEP3, ABCD2, ITGBL1, NOXA1, DLGAP2, LNPK, CNR2, NECTIN3, DLGAP3, JDP2, OPCML, PSMB3, SLPI, ATG4C, GIPC1, C5orf34, KRT77, MYLK3, BATF3, CDC27, DYM, EGLN1,
PPIF, CNOT7, UQCC2, LY6E, LSM6, FUT1, CAV2, RAB12, RPS6KA3, ZC3HAV1, FGA, DNASE1L1, MACROD2, SGSM3, DPP8, FAM110D, KCNMB3, DAB2, POLR3C, TOP2B, CHRM3, OLFM2, ACSM3, COMMD3, RPUSD1,
UBE2Q1, DCTN3, RILPL2, TMEM86A, TBC1D20, DPF1, LRRC57, TPPP, CRY2, RAPH1, FADD, OXSM, XTBD1, NDRG3, SNAP25, CACNB3, IMP3, SOS1, PAOX, KRT24, CLDN14, ADRA1D, KDM5C, TMEM132D, RBM5,
HEBP2, SSR4, ELOA, ABCC9, GATAD2B, BLOC1S1, FAM131B, PIK3R5, CUEDC1, TMEM68, PEX2, FYB1, KLHL20, STUB1, CDK6, TMED6, ACAD10, ZDHHC8, MAN1A2, CALHM6, MIB1, CA5A, SSB, HNRNPF, RORB,
NXT1, CELSR2, DHX57, TLCD3A, RSPH6A, LOC101928220, MAP6, OR11A1, KRT82, IGFN1, MAFF, EPB41L2, CCDC9, CTDNEP1, POLB, IPO7, ANKRD26, ZNF507, TAGAP, PPP1R3F, PNISR, MARCHF6, TTLL11, NECTIN4, CD72,
RBP2, CLK3, XAB2, PMM1, VPS8, RAB11FIP2, RD3, EMID1, BUD13, CRYBB1, FAT1, NCF4, TPR, SRSF6, ARHGAP32, ZNF292, VAPA, POFUT3, ARIH2, PCSK2, NUDT3, DGKE, OVOS2P, CLPS, SNW1,
PRKCA, ZBED3, CTNND2, CTPS2, MNX1, ANAPC13, AVEN, GRAMD1B, CASP7, ADIPOQ, CFAP74, DNAAF6, SNRNP35, HES5, DPCD, TRIM11, CREB3L4, OSGEP, AGXT, ZMYND8, USP43, SUMO1, POMK, MFSD11, CCNG2,
RPRD1A, IRF2BPL, RPP25, MAP9, TRIO, CDK9, E2F7, PKHD1, FLOT2, TECPR2, CSTF3, ADTRP, C7orf25, PUM2, BOD1, CBFA2T2, EMC4, TMBIM4, CDH26, MPV17L, ALG6, ADAMTS8, MPIG6B, RAD18, TSPEAR,
MYSM1, DSN1, MYO1B, PSTPIP1, SPIN1, ARFGEF3, CCR9, MIMS2, CLDN9, ULK4, PALM2AKAP2, FBXO42, KALRN, DRAP1, TMEM106A, LRRC73, POLR3D, KLF12, SETD2, C2orf69, PROKR1, HPCA, BRIP1, NEURL4, POLL,
B2M, GNG10, STK25, DISC1, RAB3GAP2, TXN2, GID8, NAA60, ELAPOR1, RETREG2, ACBD6, CELA2A, PDE8B, BAZ1B, PPP1R1A, SMTNL1, FNTB, SMARCE1, CILK1, SUSD4, DLG4, LIMD2, PCSK9, CFAP57, SELENOW,
SPOP, ABL1, PAPSS2, CCK, TBL1XR1, GAPDHS, TRIM45, BMF, ROM1, AGER, FBXW7, TPI1, SEL1L3, KCNN4, B3GNT7, DRP2, MLLT3, GCC2, CYP24A1, CIRBP, GIPR, EPOR, TNFRSF19, BTRC, F13B,
DNAJC4, YPEL3, PITX1, MRPS17, AFAP1L1, H2BC17, RGS4, PDZRN3, CD8A, SHC2, CABLES1, LMTK2, LRATD1, TTLL7, METTL13, SAMD4B, HELZ, CASC3, C10orf62, HNRNPUL2, TINAGL1, FGF8, SNX12, PPFIA3, CAPN5,
MBD1, DCTN6, DCAF5, PAK6, ABHD14A, TRUB2, COQ9, R3HDM1, XPO5, ZNF446, DTX3L, CNTN3, ZNF23, NETO2, MXD4, EIF1AY, TAAR6, ZNF76, FBF1, COCH, DPP3, UCHL5, ATP6V1G2, MBD3, DDX54,
PRELID2, ACVR1C, GOLGA2, MAN2A2, TMCC2, NUDT5, HCAR1, GATAD2A, SLC9A9, ARHGEF2, CDK10, IGSF8, C8G, GMEB1, LRRC56, RALY, BRK1, MORC2, WASF2, TNRC18, CD19, PLEKHA4, TMEM109, WDR64, TVP23B,
GTF2A1, SDR42E1, ACIN1, FBXO27, PRRG3, SPATS2L, YPEL2, YJU2, ARFGAP3, CCDC166, PREX1, NCOR2, STAP1, MYCT1, PRKCB, CCDC88A, NELFE, FUNDC1, YY1, EDN2, STAMBP, ACAP1, LARP1, CNTF, IL13,
OR5J2, TNFRSF11A, NEDD8, UBE4B, RXYLT1, INTU, INHBE, MLIP, TMEM221, IL23A, LYSET, NUDT22, IMMP2L, KLK8, SLC35A4, GSTK1, EMILIN3, LAMTOR1, TTYH3, TFE3, PCDHB4, LRRC59, F7, PSMD2, EYA4,
CBX6, CHKA, IFT172, DUSP26, KIAA1549L, ZFP91, UEVLD, HEG1, TMEM263, IQCJ, ARPP19, GPR18, RBBP4, KPNA6, CELF3, C9orf78, ZNF334, RBM7, GRPR, PADI4, DOK2, STAT4, KLHL41, LCN12, CACNG3,
SAMD15, MSL2, TMEM151A, QTMAN, TTC23, MYO9B, SLAMF6, UBE2C, GGA1, SNX9, PCK2, SV2B, LYAR, ARHGEF7, BRD7, EIF4EBP1, SLC25A10, FBXL19, YPEL4, TBP, ZSCAN30, P2RY6, THBS4, TMOD4, NEK6,
CAMTA2, DNASE2B, MED1, ABCB9, PTRH1, ARHGAP15, HMX2, CACNA2D1, PCDHGB6, THNSL2, ZNF771, NAA16, DHH, BANP, POP5, LY6D, PXMP2, SUPT6H, PSMD8, FBRSL1, LRP11, REN, PAK5, PCGF2, PSRC1,
AKIRIN1, PADI3, CCDC73, GPR160, C12orf71, RALGAPA1, CKAP5, SLC12A5, MIER2, FAM124A, DIS3L2, PHYHIPL, METTL25B, CCDC117, FBXO41, CCR7, RNF38, KSR1, NRN1, XPNPEP1, TOMM22, INSIG2, LKAAEAR1, DR1, FXR1,
BFSP1, TMEM116, ANKRD61, WRAP53, NME7, BCL9, HOOK2, ATP6V0D1, EZH2, PTPRJ, RCOR1, TBCD, RITA1, KLF10, TMEM196, AGA, CENPH, PANK1, ARL15, DCBLD2, ZWINT, LRRC32, BRAP, ZNF697, GABRR1,
ACSS3, ECM1, TCEA3, ACP3, ZNF12, PRICKLE2, OSGIN2, ESM1, INHA, SNN, ADAD1, DUOXA2, IL12B, SAFB, PCDHB15, HSD17B14, SF3A3, DDX19A, TRIM54, SH3PXD2A, BBIP1, NCOA1, LGI1, LOC101929327, RNASEH1,
RNF10, SMNDC1, SH2D4B, MFAP1, KDM7A, IRF2, POF1B, SSPN, VKORC1L1, PLA2G4B, TCOF1, HIPK3, PWWP2A, ELL, FEZF2, SLC35G6, IL1RAPL2, TBC1D19, DEF6, DBX2, KCTD16, RPH3A, ZNF469, STX6, PDIA6,
MAPK4, APOB, GNG3, TRIM2, ZNF879, KLF14, TERF1, PHF8, PDGFD, UGT2B7, FBXO21, ZCWPW2, FOXK1, PCDHB3, ATP8B2, PSME3IP1, CYLD, POLD2, CHD5, FAAH, PPFIBP2, NME3, ZMYND15, FSTL4, TAF5L,
FAM171A2, TTC7A, FERRY3, LRRTM3, FBXO45, PDCD10, ADGRL2, SORBS2, CMKLR1, UCP1, GNB1, PDSS2, F10, MIXL1, KCNH5, MXD1, CNEP1R1, ALG3, EID2, SHPK, SLC22A1, LYRM1, AIP, GSG1L, MOB1A,
ZNF382, TIMM8B, TSPAN17, KCNH3, UBR3, FUT4, HDDC3, FAM32A, KCNMA1, DMTN, SPECC1L, DMBT1, TBC1D7, RFLNB, TTI2, BKGD, KRT1, ENSA, ACO1, OTUD6A, GAB3, GPR137C, REG3A, GNL3, PKDREJ,
TM9SF3, AKAP1, GATA6, FKRP, PRKCSH, FBXO16, WSB2, GSDMA, TRRAP, FOXO3, RHBDL1, DPH1, SP110, GUCY1A1, TBCCD1, PRKAA2, PSMD3, PLD4, VGLL2, LPIN3, TMEM131, HCFC2, FAM216A, TNFRSF13C, SERTAD3,
NFS1, SLC30A4, JMJD1C, ZC3H4, DBT, BAG5, FAM3B, VNN1, CYP2C8, TSEN34, TGM4, MAPK8IP1, URB1, USP19, FCHO1, MAST3, FGF1, DPY19L1, HKDC1, DPP10, MRPL36, SEC14L2, MEAF6, DNAJC13, CASP8,
MRPL58, PIK3R1, HOXB1, EVC2, HABP2, PROCR, KLHL28, CRACR2B, TSPAN5, NAF1, TMEM38A, EPG5, TEP1, FANCI, BICDL2, ASIC4, MAT2B, LTK, MAPK11, FGR, MRAS, CEBPD, SKIC8, LSR, GIMAP4,
ARHGAP9, CCDC198, CLEC18B, C11orf86, ARL8B, NDUFAF3, AQP11, SARS2, FIBCD1, PPP2CB, FZD3, SLC60A1, TOMM40, SIKE1, NCAPD2, GRB7, TCEAL5, GRIN2A, FBN2, LYZL4, ANAPC16, TIMM17B, TMEM120B, ABI2, RNF25,
CHD8, FBXO4, NDFIP2, GTF3C4, PIGK, MPP2, GNL2, CYRIB, UPB1, DLG3, FGL1, CHCHD7, ABCB6, TMEM119, CD7, TYROBP, ZNF180, SLC44A3, TCEAL9, GJA8, DSC3, NEIL3, RMND1, LUC7L2, RFC5,
ZNF428, REPS2, ZNF316, NR1I3, CCND1, UBIAD1, SH3BGRL3, ZNRF1, OTUB2, TMEM117, YIPF6, VPS37B, SMAGP, UBL4A, HOXD12, SCMH1, MYH7, AMBP, ALAS2, ZNF282, SHISA5, EHHADH, MAD2L2, TFAM, POMGNT2,
CBX4, TMED5, ING2, PPT2, GRID1, CAP1, GPR20, PHYHIP, WASF3, SLITRK4, MAP4K1, PDK1, CDCA8, GFOD1, SEC63, SPSB3, FKBP5, EPC2, CYTL1, ANXA11, BCDIN3D, BLOC1S2, SEC22A, SERP2, FAM167B,
PLAUR, POC1A, PSEN2, PHOSPHO2, TMEM220, HDAC4, FOXF2, BCL7C, WRAP73, TCTN2, TFDP1, TTC8, LDLRAD4, POU5F1, CSGALNACT1, TMEM138, DPPA5, MMP12, SRPK1, ZNF628, S100A9, ARL11, MND1, ZMYND10, KRT23,
DCAF12, YTHDF1, SLC68A1, RPH3AL, INSYN1, OCIAD2, MED25, SNAI1, TLCD3B, NMD3, NUSAP1, LIMCH1, TRAPPC6A, GOLM2, CDK17, LRRC2, SMAD3, CDH12, WWC2, SVIL, SPATA31F1, MIDN, ATF7, NUDT16L1, LOC102723545,
WNT9A, PCDHGA2, DNAJC10, PRSS36, USP49, MID1IP1, SLC25A51, SEMA6B, RPAP3, KIF11, IFFO1, TMC1, CPXCR1, H2BC7, KLHL42, PRR14, PIBF1, CANT1, STK32C, TRIL, MINPP1, TG, QRICH1, USP15, SCYL2,
GAL3ST4, GPR26, NOS3, LAMP5, LRP1, GABPB2, MAN2A1, SH3BP2, EP300, FARP1, ARL5A, NDST2, PDE4DIP, FAM76A, SNTB2, SETD1A, MBNL3, IGF2BP2, ZNF25, ID2, SBNO1, WASHC5, SMOX, SUCNR1, KIF21B,
NAT14, MEOX1, TTC14, DIO2, CTNND1, ENDOV, WNT10A, AK1, FYN, VOPP1, LEMD2, TMEM88, PDCD1LG2, TAS2R13, SIRT7, VPS37D, VASN, RSPO4, MYBPH, CAMKK1, HTRA3, CIMIP2B, CORO1B, ADGRG3, ITPRIPL2,
TUBGCP2, SMARCA2, GALR3, COIL, USP44, CWC27, SBDS, SPATA25, SPRY2, RASL11B, MAK16, LIPK, WDR43, SLC2A13, ASGR2, B3GNT3, CHIT1, MLLT1, DLGAP1, CAND2, BLOC1S4, MCOLN3, HMGCLL1, NECTIN1, SLC15A1,
POLA2, BSN, PIGC, APBA2, KPTN, AP1AR, EDEM2, DYNC1H1, POP1, SLC75A1, HSD17B1, SLC30A2, ANKRD39, OXNAD1, CAMK1G, E2F3, ADPGK, DUSP9, TFAP2B, NECTIN2, UBQLN1, POP7, ANXA6, MMP16, SLC16A7,
ZBTB22, LPAR5, GPR150, FOXN4, TXLNB, DNAH14, PRM3, CABP5, MOB1B, MTARC2, RTN4RL1, TSPAN14, VPS36, SPATA2L, EPB42, NAGK, CDH20, ISM1, DGKK, IGFBP6, MICAL1, CD180, CDC40, GCC1, RPS6KB2,
LOXL3, SPRED1, MYOF, BORCS7, NAA20, SDF2L1, PROK2, MAGI3, ADGRA2, BYSL, BRSK1, LOC100129924, SKAP2, CDCA2, CEBPE, GON4L, SERINC1, PGBD1, SPP2, LRRC8B, SLC10A2, INPP5E, UNC45A, GAB2, MERTK,
ADCK2, PDZRN4, PSMB10, MUC20, CASP3, CER1, ACSL4, LOC728392, ENPP2, ZNF436, FAM168B, LIN54, LSM1, EFNA1, KCTD17, BAZ1A, MORN5, IL27, MTA1, ZNF277, TRMT1L, GNB5, IER5L, PCLAF

Low expression (338):
CA7, TYMP, ARMH3, NEK5, IL15RA, COL9A1, ZIC5, MFSD6L, SLC6A19, VWCE, TMEM186, DKK1, PPP2R1A, EXOC3L1, HLA-DQA1, BCS1L, FCGR2A, ACOXL, HTT, CYP2C18, RAI14, HDAC5, ADCYAP1R1, UFSP1, TANC1,
FREY1, ASIC5, MPDU1, TEK, SLC7A5, PLEKHA1, NIPA2, ABHD4, TPPP3, ARRDC1, GZMK, S100A16, FAM76B, HDC, DNAJC24, ANO6, CD248, NOTCH3, OPTN, ACKR5, TYR, PI4K2B, SH3BGRL2, QDPR, MIDEAS,
SPTLC1, TARS2, NDRG2, FOXA2, EXOSC3, HMGA1, HELB, SRGAP1, GSTP1, QKI, COLEC11, SLC34A1, NEU4, ODF2L, NUP42, PIK3R3, AVIL, UQCRC1, CD99L2, TBC1D9B, GDPD4, GLTP, TCF25, PICALM, TMEM184B,
PDE9A, JUP, BSG, SCYL1, USP9X, OR1M1, RNF13, FEZ1, CNTFR, TMX1, AKNA, NHERF2, GALNT17, SLC25A3, KCTD9, SLC20A1, FXN, RPL6, NEO1, UBE3A, QRSL1, FBXL4, UPF1, MRPL20, RASA1,
PIK3C2B, STX2, RGS16, HIGD1A, VGLL1, NBAS, GARS1, TMPRSS11D, WBP4, ZFAND2A, TMEM163, PRKAG3, TMEM234, BICRA, ARHGAP36, SMIM14, MYH14, STX18, EVI2A, BEND5, LRIG1, WSCD1, MEP1B, APBB1, PNKP,
FBP1, MBTD1, GCLC, TLE2, TMBIM1, DCP1B, CDO1, VDAC1, ZFPM2, S100A3, CLDN12, SLC25A12, SERPINB1, CHST2, PIGT, KYAT1, IRF7, MNS1, DBNDD2, WNT7B, GIN1, MMS19, UBE2J1, RLBP1, OR1J1,
COQ7, POLR2M, SNTB1, DNAAF2, GRK2, OR6S1, NACA, SNAP47, CS, TPST1, PLOD1, EARS2, MEIOB, RHOBTB3, SUV39H2, UMOD, DGAT1, MATN1, RPL19, THSD7B, CPE, MUM1, ABCB10, ADORA2A, COL12A1,
PAIP2B, VPS26B, SLC25A22, SC5D, RPS11, MDP1, CXCR4, FGFR1, BCL2L1, ERCC6L2, PAIP2, ERICH1, GPR65, MORF4L2, FHL1, LAG3, MSMO1, STX16, HECTD4, GPRC5B, GTF2IRD1, SLC25A5, HOXA5, ANKRD22, CENPF,
DDX39A, P3H4, CHD6, TNFRSF21, GABARAP, ILF3, SLC36A4, VRK2, GRAMD1A, RIMOC1, POFUT2, RGS7, SLC6A15, TRMT2A, RPS24, DCAF10, ST7, HDGF, GFRA1, APOBEC3B, CHD7, GPX7, PHF14, ATP6V1E1, IRGM,
DOCK8, BAIAP3, LHFPL3, MCPH1, VDAC3, JUN, TMEM14C, PES1, SETD7, DLAT, GNAI3, TIFAB, PCYT2, GNAT3, DPYSL3, BLCAP, ITSN1, CDC37, C3orf38, SCARB2, OXCT1, CLEC1B, FANK1, TLE3, SMARCD3,
TLE5, SLC18A1, MBD4, CRAMP1, PRNP, ELMO1, BECN1, RCAN1, PNRC1, FAM181B, PRMT2, PAK2, PADI2, SMPX, CD81, PRKN, SHISA9, PACS2, AXL, SLC6A13, IL17RC, BCAT1, GDI2, ANKRD10, USO1,
RPS2, BTBD9, RARRES2, PTDSS2, UFSP2, STX12, GRINA, SEC61G, LONP2, DNAJC15, DRG1, S100B, CCDC47, NACC1, ZNF219, HADHA, UBE2L3, IDH3A, ID1, TUBB3, CNIH3, SMS, HDAC11, SIX3, ATP5PF,
OAZ1, DNAJC18, TCTA, SEMA6D, CD247, SLC35F4, UCKL1, BTNL9, SERINC5, JUNB, EIF5, HOOK3, NCOA4, CLCN7, FCHSD2, SAMHD1, CORO1C, DPAGT1, MRPS15, DIP2A, NRSN2, RNF152, WDFY3, CACNG5, CAPS2,
BCAT2, WSB1, ELOVL6, CHCHD2, MPST, KIF23, SLC51A, PRR18, HUWE1, INMT, HGH1, DDX3X, FADS1

Set: Primary somatosensory area, unassigned, layer 2/3
